# acute leukemia

Organism: Xenopus tropicalis
Source: Alliance of Genome Resources disease annotations
Evidence codes: IEA electronic annotation

A lymphoid leukemia that occurs when a hematopoietic stem cell undergoes malignant transformation into a primitive, undifferentiated cell with abnormal longevity producing large numbers of white blood cells to be produced and enter the blood stream.

Associated genes (5):
- meis1 (Meis homeobox 1): implicated via orthology, IEA based on CUP9 (Sce)
- pknox2 (PBX/knotted 1 homeobox 2): implicated via orthology, IEA based on CUP9 (Sce)
- meis2 (Meis homeobox 2): implicated via orthology, IEA based on CUP9 (Sce)
- meis3 (Meis homeobox 3): implicated via orthology, IEA based on CUP9 (Sce)
- pknox1 (PBX/knotted 1 homeobox 1): implicated via orthology, IEA based on CUP9 (Sce)

Further genes annotated to more specific terms (240):
lyl1, mhc1-uda, pten, abl1, mhc1-uba16.2, cdkn2b, kdm3b, tp53, hdac1, il1b, kmt2a, XB5769266, dhfr, bcl11a, cyp2a6.6, brd2, bax, kdm6a, mhc1-uba12, LOC100497764, tnfrsf10b, akr1c2, LOC100498235, nras, LOC105946938,
mthfr, gsr, mhc1-uba16, pax5, mhc1-uba1.2, LOC101730703, LOC100491742, azgp1 (provisional), gstt1, kdm2b, LOC101734628, hlf, cyp3a4, LOC101732157, mhc1-uba5, LOC116406858, ctcf, gpx1, LOC100490728, tert, cyp3a4.2, mhc1-uba13, tpmt, cd68, dkc1,
mtrr, mhc2-daa, mhc1-uba13.2, h1-3, LOC101730710, LOC100495359, LOC101731511, cd40lg, LOC100485239, ifng, LOC100497289, mhc1-uba15, tnfsf13, crebbp, mhc1-uba7.3, LOC100495518, LOC116407573, LOC101734931, XB5900552, myc, LOC100496657, ephx1, mhc1-uba16.3, mhc1-uba6, LOC100495870,
nup214, LOC116406435, il6, mtr, ttc12, mhc1-uba2.2, LOC100494106, mhc2-dab, fas, LOC100491571, LOC101733893, LOC116409681, mhc1-uba14, LOC100497748, LOC100496496, abcc2, LOC100492907, foxp3, cd80, LOC116410450, btk, LOC116407570, ercc2, LOC116406760, mhc1-uba7.6,
il10, f13a1, gnb1, rpl5, abo.2, tef, mhc1-uba7.2, hk1, nqo1, abo, LOC116407575, mr1l, cd274, LOC101730903, LOC100493093, LOC116409809, LOC100494522, ikzf1, tal1, bcl2, csf3, card11, cast, LOC101730806, mhc1-uba13.3,
cfb, ms4a1, cyp3a5, notch1, jak3, ctla4, LOC116411628, LOC734139, dot1l, rpl10, LOC105946059, LOC100490385, cbl, kras, xrcc1, bcr, LOC101734349, LOC101730918, LOC100491908, cntn2, cyp2a6.2, tcn2, rpl11, stat5b, aicda,
gstm1, itpa, XB22062350, LOC100496974, mhc1-uba7.4, pon2, abcg2, LOC100487846, dntt, LOC100494903, ccdc50, lmo2, LOC116407574, h1-5, tm9sf2, zeb2, mhc1-uba13.4, thbd, tlx1, LOC101734776, LOC108645423, gpi, LOC100488698, phf6, abo.4,
f3, dbp, cyp1a1, LOC100495663, cyp2a6.7, ezh2, nos3, cyp2a6.10, gh2, dmbt1l, hdac2, LOC100494743, nbn, hdac4, ccnd1, h1-6, mhc1-uaa, ercc1, akr1c4, akr1c3, apoe, mhc1-uca, cyp2a6.8, tyms, cd79b,
dnmt3a, bcl2l1, LOC116407572, LOC100498492, tes, cd40, fga, notch3, cyba, XB5895996, LOC101730473, LOC101733009, LOC108646285, LOC101731527, flt3, cyp2a6.4, pdgfra, myb, irf4, LOC100495494, LOC116406860, gfi1b, mhc1-uba7.5, LOC101732699, cxcr4,
LOC101735136, hmga2, nup98, cyp2a6.9, jak1, LOC101734865, tnf, mhc1-uba4, pecam1, eng, dpyd, cyp2a6.5, cd86, snrpe, LOC100487054

Identifier: DOID:12603
Synonyms: stem cell leukaemia; stem cell leukemia
Parent terms: is a lymphoid leukemia
Child terms with annotated genes: acute lymphoblastic leukemia (244); acute biphenotypic leukemia (1)
